Gene set: PMC5955399-oncotarget-09-23274-s006.xlsx-cluster 2 down-LEF1 Transcription Factor Binding Site P 2 1E-4
Species: Homo sapiens
Database: Enrichr library Rummagene signatures
Study: PMC5955399
Set type: gene sets mined from supplementary tables of open-access papers
Resource: https://rummagene.com/

Labelled down (46):
- MARCKS (myristoylated alanine rich protein kinase C substrate)
- EEF1A1P5 (eukaryotic translation elongation factor 1 alpha 1 pseudogene 5)
- TEAD1 (TEA domain transcription factor 1)
- PLOD2 (procollagen-lysine,2-oxoglutarate 5-dioxygenase 2)
- PTPN12 (protein tyrosine phosphatase non-receptor type 12)
- SMARCA1 (SNF2 related chromatin remodeling ATPase 1)
- MAP4K4 (mitogen-activated protein kinase kinase kinase kinase 4)
- OGA (O-GlcNAcase)
- TCOF1 (treacle ribosome biogenesis factor 1)
- FAM32A (family with sequence similarity 32 member A)
- NIN (ninein)
- H1-0 (H1.0 linker histone)
- JMJD1C (jumonji domain containing 1C)
- UBTF (upstream binding transcription factor)
- HNRNPCL1 (heterogeneous nuclear ribonucleoprotein C like 1)
- HMGA1 (high mobility group AT-hook 1)
- DDX42 (DEAD-box helicase 42)
- EIF4G1 (eukaryotic translation initiation factor 4 gamma 1)
- TOP1 (DNA topoisomerase I)
- AKAP9 (A-kinase anchoring protein 9)
- STC1 (stanniocalcin 1)
- CCND1 (cyclin D1)
- BNIP3 (BCL2 interacting protein 3)
- KMT2C (lysine methyltransferase 2C)
- HNRNPCL2 (heterogeneous nuclear ribonucleoprotein C like 2)
- ITGA2 (integrin subunit alpha 2)
- DNAJA1 (DnaJ heat shock protein family (Hsp40) member A1)
- PPP1CB (protein phosphatase 1 catalytic subunit beta)
- SMARCC2 (SWI/SNF related BAF chromatin remodeling complex subunit C2)
- KTN1 (kinectin 1)
- TPM3 (tropomyosin 3)
- HNRNPCL4 (heterogeneous nuclear ribonucleoprotein C like 4)
- PPP1R12A (protein phosphatase 1 regulatory subunit 12A)
- PTMS (parathymosin)
- ACTB (actin beta)
- ATRX (ATRX chromatin remodeler)
- HNRNPC (heterogeneous nuclear ribonucleoprotein C)
- EEF1A1 (eukaryotic translation elongation factor 1 alpha 1)
- DHX40 (DEAH-box helicase 40)
- OSGEP (O-sialoglycoprotein endopeptidase)
- MMP14 (matrix metallopeptidase 14)
- BZW1 (basic leucine zipper and W2 domains 1)
- MORF4L2 (mortality factor 4 like 2)
- UBE2H (ubiquitin conjugating enzyme E2 H)
- SYNCRIP (synaptotagmin binding cytoplasmic RNA interacting protein)
- BRD8 (bromodomain containing 8)
